Hereditary Angiopathy with Nephropathy, Aneurysms, and Muscle Cramps
Homo sapiens, Rat Genome Database disease ontology annotations

Identifier: DOID:9003529
Synonyms: Autosomal Dominant Familial Hematuria, Retinal Arteriolar Tortuosity, Contractures; AUTOSOMAL DOMINANT FAMILIAL HEMATURIA-RETINAL ARTERIOLAR TORTUOSITY-CONTRACTURES SYNDROME; Hanac; Hanac Syndrome; Hereditary Angiopathy with Nephropathy, Aneurysm, and Muscle Cramps Syndrome; Hereditary Angiopathy with Nephropathy, Aneurysms, and Muscle Cramps Syndrome
Parent terms: is a Raynaud disease; is a cerebrovascular disease; is a Muscle Cramp
Evidence codes: EXP inferred from experiment; IAGP association of genotype and phenotype

Genes annotated directly (1):
- COL4A1 (collagen type IV alpha 1 chain): EXP from CTD; IAGP from ClinVar; IAGP from OMIM; 7 more
